# VANCOMYCIN

Organism: Homo sapiens
Source: DSigDB
Evidence: approved drug, PubChem bioassay activity

Targets (1):
- ALB (albumin): Kd 12.0 uM
